# escrt iii complex

Organism: Homo sapiens
Source: Harmonizome dataset GO Cellular Component Annotations 2015
Set type: cellular component

An endosomal sorting complex required for transport. Consists of two soluble subcomplexes of highly charged coiled-coil proteins and is required for sorting and/or concentration of multivesicular body (MVB) cargoes. (Gene Ontology, GO_0000815)

Genes (8):
- CHMP1B (charged multivesicular body protein 1B)
- CHMP4A (charged multivesicular body protein 4A)
- CHMP2B (charged multivesicular body protein 2B)
- VPS4A (vacuolar protein sorting 4 homolog A)
- CHMP6 (charged multivesicular body protein 6)
- CHMP7 (charged multivesicular body protein 7)
- CHMP1A (charged multivesicular body protein 1A)
- CHMP4B (charged multivesicular body protein 4B)

Link: http://amigo.geneontology.org/amigo/term/GO:0000815
